# Capecitabine

Organism: Homo sapiens
Source: Enrichr library MAGMA Drugs and Diseases
Set type: genes mapped to variants associated with a trait
Resource: https://github.com/nybell/drugsets/tree/main/DATA/GENESETS

Genes (32):
- EXO1 (exonuclease 1)
- UMPS (uridine monophosphate synthetase)
- ERCC1 (ERCC excision repair 1, endonuclease non-catalytic subunit)
- PTEN (phosphatase and tensin homolog)
- CDA (cytidine deaminase)
- DLG5 (discs large MAGUK scaffold protein 5)
- PTGS2 (prostaglandin-endoperoxide synthase 2)
- ERBB2 (erb-b2 receptor tyrosine kinase 2)
- ABCB1 (ATP binding cassette subfamily B member 1)
- DPYD (dihydropyrimidine dehydrogenase)
- MET (MET proto-oncogene, receptor tyrosine kinase)
- VEGFA (vascular endothelial growth factor A)
- AREG (amphiregulin)
- TP53 (tumor protein p53)
- CYP19A1 (cytochrome P450 family 19 subfamily A member 1)
- CYP1A1 (cytochrome P450 family 1 subfamily A member 1)
- SLC22A7 (solute carrier family 22 member 7)
- PIK3CA (phosphatidylinositol-4,5-bisphosphate 3-kinase catalytic subunit alpha)
- ADCY2 (adenylate cyclase 2)
- SELE (selectin E)
- CDH1 (cadherin 1)
- CES1 (carboxylesterase 1)
- MGAT4A (alpha-1,3-mannosyl-glycoprotein 4-beta-N-acetylglucosaminyltransferase A)
- ABCG2 (ATP binding cassette subfamily G member 2 (JR blood group))
- BRAF (B-Raf proto-oncogene, serine/threonine kinase)
- HLA-G (major histocompatibility complex, class I, G)
- REV3L (REV3 like, DNA directed polymerase zeta catalytic subunit)
- TYMP (thymidine phosphorylase)
- MTHFR (methylenetetrahydrofolate reductase)
- TYMS (thymidylate synthetase)
- ENOSF1 (enolase superfamily member 1)
- KRAS (KRas proto-oncogene, GTPase)
